Factor: IGF1R (insulin like growth factor 1 receptor)
Organism: Homo sapiens
Source: GTRD 20.06
Method: at least one ChIP-seq meta-cluster of the factor in the promoter, -1000 to +100 bp from the transcription start site

Bound genes (5):
- SENP2 (SUMO specific peptidase 2)
- IGF1R (insulin like growth factor 1 receptor)
- RPL34P10 (ribosomal protein L34 pseudogene 10)
- MT-TF (mitochondrially encoded tRNA phenylalanine)
- MT-RNR1 (mitochondrially encoded 12S RNA)
